Organism: Mus musculus
Source: Gene Ontology annotations
Aspect: molecular function
Evidence codes: IEA electronic annotation

Genes annotated directly: enables, IEA (5):
- Dld (dihydrolipoamide dehydrogenase)
- Gsr (glutathione reductase)
- Txnrd1 (thioredoxin reductase 1)
- Txnrd2 (thioredoxin reductase 2)
- Txnrd3 (thioredoxin reductase 3)

Further genes annotated to more specific terms (6):
Nxn, Pgk1, Selenot, Txn1, Txndc17, Txndc2

GO term: oxidoreductase activity, acting on a sulfur group of donors, NAD(P) as acceptor
Catalysis of an oxidation-reduction (redox) reaction in which a sulfur-containing group acts as a hydrogen or electron donor and reduces NAD or NADP.
Identifier: GO:0016668
Synonyms: oxidoreductase activity, acting on NADH or NADPH, disulfide as acceptor; oxidoreductase activity, acting on NADH or NADPH, disulphide as acceptor; oxidoreductase activity, acting on sulphur group of donors, NAD or NADP as acceptor
Parent terms: is a oxidoreductase activity, acting on a sulfur group of donors
Child terms with annotated genes: dihydrolipoyl dehydrogenase (NADH) activity (1); glutathione-disulfide reductase (NADPH) activity (1); protein-disulfide reductase [NAD(P)H] activity (9)
